negative regulation of T cell differentiation
Sus scrofa, Gene Ontology annotations

Any process that stops, prevents, or reduces the frequency, rate or extent of T cell differentiation.

Identifier: GO:0045581
Synonyms: down regulation of T cell differentiation; down-regulation of T cell differentiation; downregulation of T cell differentiation; negative regulation of T lymphocyte differentiation; negative regulation of T-cell differentiation; negative regulation of T-lymphocyte differentiation
Parent terms: is a regulation of T cell differentiation; is a negative regulation of lymphocyte differentiation; is a negative regulation of T cell activation
Regulates: negatively regulates T cell differentiation
Child terms with annotated genes: negative regulation of T cell differentiation in thymus (4); negative regulation of memory T cell differentiation (1); negative regulation of regulatory T cell differentiation (4); negative regulation of alpha-beta T cell differentiation (17)
Aspect: biological process
Evidence codes: IEA electronic annotation

Genes annotated directly (2):
- IFNB1 (interferon beta 1): involved in, IEA
- IL29 (interleukin 29 (interferon, lambda 1)): involved in, IEA

Further genes annotated to more specific terms (24):
ANXA1, ASCL2, CBFB, CD69, CTLA4, FOXJ1, FOXP3, GLI3, IHH, IL2, IRF1, JAK3, LAG3, LOXL3, MDK, RC3H1, RC3H2, RUNX3, SMAD7, STAT5A, TBX21, TMEM131L, ZBTB7B, ZC3H8
